GO term: myotube cell development
Species: Xenopus laevis
Database: Gene Ontology annotations
Description: The process aimed at the progression of a myotube cell over time, from initial commitment of the cell to a specific fate, to the fully functional differentiated cell. Myotubes are multinucleated cells that are formed when proliferating myoblasts exit the cell cycle, differentiate and fuse.
Identifier: GO:0014904
Parent terms: is a striated muscle cell development; part of myotube differentiation
Child terms with annotated genes: skeletal muscle fiber development (4)
Aspect: biological process
Evidence codes: TAS traceable author statement

Genes annotated directly (1):
- id2.L (inhibitor of DNA binding 2 L homeolog): acts upstream of or within, TAS PMID:16152631

Further genes annotated to more specific terms (4):
actn1.L, actn1.S, klhl40.L, klhl40.S
